# PD233798

Organism: Homo sapiens
Source: Probes & Drugs

Targets (4):
- ALDH1A1 (aldehyde dehydrogenase 1 family member A1): biochemical pActivity 5.8
- FFP: biochemical pActivity 5.1
- MAPT (microtubule associated protein tau): biochemical pActivity 4.38
- PKM (pyruvate kinase M1/2): biochemical pActivity 5.35
